TEX12 (Homo sapiens): relations recorded in MSigDB transcription factor motif sets

TEX12 has its expression controlled by ESR1; LEF1; MYC.